Compound: FLUTICASONE PROPIONATE
Species: Homo sapiens
Database: Probes & Drugs

Targets (8):
- ADORA3 (adenosine A3 receptor): biochemical pActivity 4.63
- AR (androgen receptor): biochemical pActivity 6.88
- NR1I2 (nuclear receptor subfamily 1 group I member 2): biochemical pActivity 6.0
- NR3C1 (nuclear receptor subfamily 3 group C member 1): agonist; biochemical pActivity 8.68; cellular pActivity 9.15; drug target
- NR3C2 (nuclear receptor subfamily 3 group C member 2): agonist, antagonist; biochemical pActivity 6.83; cellular pActivity 6.83
- PGR (progesterone receptor): agonist; biochemical pActivity 7.68
- PLA2G4A (phospholipase A2 group IVA): inhibitor
- TSC22D3 (TSC22 domain family member 3): biochemical pActivity 9.82
